Pathway: Teniposide Metabolism Pathway
Species: Homo sapiens
Database: SMPDB, Enrichment Map gene sets
Identifier: SMP0000602

Genes (4):
CYP3A5, MPO, TOP2A, CYP3A4
